# LINC02827

Organism: Homo sapiens
Source: Enrichr library lncHUB lncRNA Co-Expression
Set type: genes whose expression correlates most with the named gene across public RNA-seq samples
Resource: https://amp.pharm.mssm.edu/lnchub/

Genes (100):
ASCL1, RCOR3, CHD6, TRPS1, ASH1L, LMX1B, SLC25A21, RASEF, RGPD6, STH, NBPF9, SAMD12, ZBED6, RGPD5, LRBA, TTC6, ADAMTS18, XBP1, KHDC4, ARID2, ATG16L1, ZNF587B, ANKRD30B, CHD2, KIAA0825,
PATJ, VPS13B, USP17L7, KDM5A, CELSR1, NEK10, ZC3H11A, VEZT, RALGAPA1, MRTFB, NSD1, OR13G1, PHF8, ZNF236, ZBTB41, NBPF4, MIPOL1, ANKRD30A, KIAA1217, AUTS2, GARIN6, RBAK, TASOR2, NBPF6, LGALS8,
GOLGB1, CRACR2A, ALMS1, TAF1, ZNF514, SHANK2, UVSSA, RBM12B, ERCC6, RGPD8, RNF169, PCNX2, KCNS3, GREB1L, ANKRD26, ATOSA, PRMT8, APBB2, NBPF15, ZNF417, TLE3, CPLANE1, CCNT2, MARCHF6, ZNF552,
EDAR, MBIP, SPICE1, DENND1B, SPOPL, CT62, CERS6, DEFB108B, IRX5, ATXN7, SP3, GATA3, ESR1, CHST15, ZNF160, DNAH14, C2CD3, SLC35D4, ZNF638, RASA1, TBC1D9, CCNT1, FGD6, POTED, GON4L
